Organism: Homo sapiens
Source: miEAA, NPInter mature

microRNAs (51):
hsa-miR-644a, hsa-miR-433-3p, hsa-miR-2116-3p, hsa-miR-153-3p, hsa-miR-100-3p, hsa-miR-616-3p, hsa-miR-182-3p, hsa-miR-3121-3p, hsa-miR-548p, hsa-miR-1224-3p, hsa-miR-1283, hsa-miR-548n, hsa-miR-372-3p, hsa-miR-124-3p, hsa-miR-4291, hsa-miR-922, hsa-miR-3167, hsa-miR-205-3p, hsa-miR-607, hsa-miR-103a-2-5p, hsa-miR-581, hsa-miR-136-3p, hsa-miR-2115-3p, hsa-miR-548c-3p, hsa-miR-34a-3p,
hsa-miR-636, hsa-miR-509-3p, hsa-miR-370-3p, hsa-miR-155-3p, hsa-miR-22-3p, hsa-miR-4253, hsa-miR-599, hsa-miR-1322, hsa-miR-1251-5p, hsa-miR-147a, hsa-miR-876-5p, hsa-miR-4304, hsa-miR-373-3p, hsa-miR-1272, hsa-miR-502-3p, hsa-miR-1248, hsa-miR-522-3p, hsa-miR-501-3p, hsa-miR-154-3p, hsa-miR-498-5p, hsa-miR-888-3p, hsa-miR-657, hsa-miR-578, hsa-miR-506-3p, hsa-miR-105-3p,
hsa-miR-6893-3p

microRNA set: RNF130
